Organism: Mus musculus
Source: PanglaoDB
Organ: Brain
Germ layer: Ectoderm

Canonical markers (28):
Cdo1, Fyn, Cnp, C1ql1, Nkx6-2, Ascl1, Gpr17, Nnat, Pdgfra, Aldoc, Tmem100, Lad1, Sox10, Vcan, Matn4, Olig1, Epn2, Pcdh15, Lhfpl3, Tnr, Gpr37l1, Etv5, Neu4, Cspg4, Kcnip3,
Olig2, Slc25a47, Cspg5

Cell type: Oligodendrocyte progenitor cells
